Dislocated wrist
Homo sapiens, Human Phenotype Ontology gene annotations

An injury of the wrist with displacement of any of the eight carpal bones.

Identifier: HP:0003994
Synonyms: Dislocations of the wrists
Parent terms: is a Abnormal wrist physiology; is a Upper extremity joint dislocation

Genes with this phenotype in their diseases (2):
- AEBP1 (AE binding protein 1): Classical-like Ehlers-Danlos syndrome type 2 (ORPHA:536532, occasional)
- FLNB (filamin B): Larsen syndrome (OMIM:150250)
